GO term: B cell affinity maturation
Species: Mus musculus
Database: Gene Ontology annotations
Description: The process in which B cells produce antibodies with increased antigen affinity. This is accomplished by somatic hypermutation and selection for B cells which produce higher affinity antibodies to antigen.
Identifier: GO:0002344
Synonyms: B lymphocyte affinity maturation; B-cell affinity maturation; B-lymphocyte affinity maturation
Parent terms: is a peripheral B cell selection; part of immunoglobulin production involved in immunoglobulin-mediated immune response
Aspect: biological process
Evidence codes: IMP mutant phenotype

Genes annotated directly (3):
- Ighm (immunoglobulin heavy constant mu): acts upstream of or within, IMP PMID:9707605
- Btk (Bruton agammaglobulinemia tyrosine kinase): acts upstream of or within, IMP PMID:7680896
- Traf3ip2 (TRAF3 interacting protein 2): involved in, IMP PMID:20543113
